G protein-coupled receptor signaling pathway
Drosophila melanogaster, Gene Ontology annotations

The series of molecular signals initiated by a ligand binding to its receptor, in which the activated receptor promotes the exchange of GDP for GTP on the alpha-subunit of an associated heterotrimeric G-protein complex. The GTP-bound activated alpha-G-protein then dissociates from the beta- and gamma-subunits to further transmit the signal within the cell. The pathway begins with receptor-ligand interaction, and ends with regulation of a downstream cellular process. The pathway can start from the plasma membrane, Golgi or nuclear membrane.

Identifier: GO:0007186
Synonyms: G protein coupled receptor protein signaling pathway; G protein coupled receptor protein signalling pathway; G-protein coupled receptor protein signal transduction; G-protein coupled receptor protein signaling pathway; G-protein coupled receptor signalling pathway; G-protein-coupled receptor protein signalling pathway
Parent terms: is a signal transduction
Child terms with annotated genes: G protein-coupled receptor signaling pathway, coupled to cyclic nucleotide second messenger (9); adenylate cyclase-modulating G protein-coupled receptor signaling pathway (66); phospholipase C-activating G protein-coupled receptor signaling pathway (20); octopamine or tyramine signaling pathway (3); G protein-coupled dopamine receptor signaling pathway (8); G protein-coupled acetylcholine receptor signaling pathway (3); G protein-coupled glutamate receptor signaling pathway (3); tachykinin receptor signaling pathway (4); neuropeptide signaling pathway (72); G protein-coupled opsin signaling pathway (12); phospholipase C-inhibiting G protein-coupled receptor signaling pathway (1); G protein-coupled purinergic receptor signaling pathway (1); angiotensin-activated signaling pathway (1); somatostatin receptor signaling pathway (2); adrenergic receptor signaling pathway (10); G protein-coupled serotonin receptor signaling pathway (8); G protein-coupled receptor signaling pathway involved in social behavior (1)
Aspect: biological process
Evidence codes: IBA biological aspect of ancestor; IDA direct assay; IEA electronic annotation; IGI genetic interaction; IMP mutant phenotype; ISM sequence model; ISS sequence or structural similarity; NAS non-traceable author statement; TAS traceable author statement

Genes annotated directly (114):
- 5-HT2B (5-hydroxytryptamine (serotonin) receptor 2B): involved in, IEA; ISS PMID:10908591
- AdoR (Adenosine receptor): involved in, IEA; ISS PMID:10908591
- Akh (Adipokinetic hormone): involved in, IDA PMID:11904407
- AkhR (Adipokinetic hormone receptor): involved in, IDA PMID:11904407; IDA PMID:12177421; IEA; IBA; 1 more
- AstA-R1 (Allatostatin A receptor 1): involved in, IEA; ISS PMID:10908591; ISM PMID:11381038
- AstA-R2 (Allatostatin A receptor 2): involved in, IEA; ISS PMID:10908591; ISM PMID:11381038
- AstC-R1 (Allatostatin C receptor 1): involved in, IEA; ISS PMID:10908591; ISM PMID:11381038
- AstC-R2 (Allatostatin C receptor 2): involved in, IEA; ISS PMID:10908591; ISM PMID:11381038
- CapaR (Capability receptor): involved in, IEA; ISM PMID:11381038
- CCAP-R (Crustacean cardioactive peptide receptor): involved in, NAS PMID:12177421; IEA; ISM PMID:11381038
- CCHa1-R (CCHamide-1 receptor): involved in, IEA; IBA; ISM PMID:11381038
- CCHa2-R (CCHamide-2 receptor): involved in, IEA; IBA; ISM PMID:11381038
- CCKLR-17D1 (Cholecystokinin-like receptor at 17D1): involved in, IEA; ISS PMID:10908591; ISM PMID:11381038
- CCKLR-17D3 (Cholecystokinin-like receptor at 17D3): involved in, IEA; ISS PMID:10908591; ISM PMID:11381038
- CG12290 (uncharacterized protein): involved in, IEA; ISS PMID:10908591
- CG13229 (uncharacterized protein): involved in, IEA; IBA; ISS PMID:10908591; ISM PMID:11381038
- CG13575 (uncharacterized protein): involved in, IEA; ISS PMID:10908591; ISM PMID:11381038
- CG13579 (uncharacterized protein): involved in, IEA; ISS PMID:10908591
- CG13995 (uncharacterized protein): involved in, IEA; ISS PMID:10908591; ISM PMID:11381038
- CG30340 (uncharacterized protein): involved in, IEA; ISM PMID:11381038
- CG32447 (uncharacterized protein): involved in, IEA; ISS PMID:10908591
- CG32547 (uncharacterized protein): involved in, IEA; ISM PMID:11381038
- CG33639 (uncharacterized protein): involved in, IEA; ISS PMID:10908591; ISM PMID:11381038
- CG4313 (uncharacterized protein): involved in, IEA; IBA; ISS PMID:10908591
- CNMa (CNMamide): involved in, IDA PMID:24796791
- CNMaR (CNMamide Receptor): involved in, IDA PMID:24796791; IEA; ISM PMID:11381038
- CrzR (Corazonin receptor): involved in, IDA PMID:12177421; IEA; ISS PMID:10908591; ISM PMID:11381038; 1 more
- cta (concertina): involved in, TAS PMID:26345366; IEA
- Dh31 (Diuretic hormone 31): involved in, IDA PMID:15781884
- Dh31-R (Diuretic hormone 31 Receptor): involved in, IDA PMID:15781884; IEA; ISS PMID:10908591; ISM PMID:11381038
- Dh44 (Diuretic hormone 44): involved in, IDA PMID:19749107
- Dh44-R1 (Diuretic hormone 44 receptor 1): involved in, IDA PMID:19749107; IEA; ISS PMID:10908591; ISM PMID:11381038
- Dh44-R2 (Diuretic hormone 44 receptor 2): involved in, IDA PMID:19749107; IEA; ISS PMID:10908591; ISM PMID:11381038
- Dop1R2 (Dopamine 1-like receptor 2): involved in, TAS PMID:8663989; IEA
- Dop2R (Dopamine 2-like receptor): involved in, IEA; ISS PMID:10908591
- DopEcR (Dopamine/Ecdysteroid receptor): involved in, IEA; ISS PMID:10908591
- Dup99B (Ductus ejaculatorius peptide 99B): involved in, IDA PMID:20308537
- ETH (Ecdysis triggering hormone): involved in, IDA PMID:12586820
- ETHR (ETHR): involved in, IDA PMID:12586820; IEA; IBA; ISS PMID:10908591; 1 more
- FMRFaR (FMRFamide Receptor): involved in, IEA; ISM PMID:11381038
- fog (folded gastrulation): involved in, IDA PMID:24222713; IDA PMID:35876688
- fz (frizzled): involved in, IGI with Galphas PMID:23524329
- GABA-B-R1 (metabotropic GABA-B receptor subtype 1): involved in, IEA; ISS PMID:10908591
- GABA-B-R2 (metabotropic GABA-B receptor subtype 2): involved in, IEA; ISS PMID:10908591
- GABA-B-R3 (metabotropic GABA-B receptor subtype 3): involved in, IEA; ISS PMID:10908591
- Galphai (G protein alpha subunit i): involved in, IMP PMID:16213218; IEA
- Galphao (G protein alpha subunit o): involved in, IMP PMID:16213218; IEA
- Galphas (G protein alpha subunit s): involved in, IGI with fz PMID:23524329; IEA
- Gbeta13F (G protein beta subunit 13F): involved in, IDA PMID:18824569; IBA
- Gbeta76C (G protein beta subunit 76C): involved in, IDA PMID:7982946; IBA
- Ggamma1 (G protein gamma subunit 1): involved in, IDA PMID:18824569; IEA; IBA
- Ggamma30A (G protein gamma subunit 30A): involved in, IDA PMID:10608815; IEA; IBA
- Gpa2 (Glycoprotein hormone alpha 2): involved in, IDA PMID:15890769
- Gpb5 (Glycoprotein hormone beta 5): involved in, IDA PMID:15890769; IBA
- hec (hector): involved in, IEA; ISS PMID:10908591; ISM PMID:11381038
- Lgr1 (Leucine-rich repeat-containing G protein-coupled receptor 1): involved in, IDA PMID:15890769; IEA; ISM PMID:11381038
- Lgr3 (Leucine-rich repeat-containing G protein-coupled receptor 3): involved in, IEA; ISM PMID:11381038
- Lgr4 (Leucine-rich repeat-containing G protein-coupled receptor 4): involved in, IEA; ISS PMID:10908591; ISM PMID:11381038
- Lk (Leucokinin): involved in, IDA PMID:12163486
- Lkr (Leucokinin receptor): involved in, IDA PMID:12163486; IEA; IBA; ISM PMID:11381038
- loco (locomotion defects): involved in, IMP PMID:16213218
- mAChR-B (muscarinic Acetylcholine Receptor, B-type): involved in, IEA; ISS PMID:10908591
- mAChR-C (muscarinic Acetylcholine Receptor, C-type): involved in, IEA; IBA; ISS PMID:10908591
- Mip (Myoinhibiting peptide precursor): involved in, IDA PMID:20308537
- moody (moody): involved in, IEA; IBA; ISS PMID:10908591
- MsR1 (Myosuppressin receptor 1): involved in, IEA; IBA; ISS PMID:10908591; ISM PMID:11381038
- MsR2 (Myosuppressin receptor 2): involved in, IEA; IBA; ISS PMID:10908591; ISM PMID:11381038
- mth (methuselah): involved in, TAS PMID:10908591; IDA PMID:15133470; IDA PMID:17546039; IEA; 1 more
- mthl1 (methuselah-like 1): involved in, IDA PMID:24222713; IEA; ISS; IBA; 1 more
- mthl10 (methuselah-like 10): involved in, IEA; ISS; IBA; ISS PMID:10908591
- mthl11 (methuselah-like 11): involved in, ISS; IBA
- mthl12 (methuselah-like 12): involved in, ISS; IBA
- mthl13 (methuselah-like 13): involved in, IEA; ISS; IBA
- mthl14 (methuselah-like 14): involved in, ISS; IBA
- mthl15 (methuselah-like 15): involved in, IEA; ISS; IBA
- mthl2 (methuselah-like 2): involved in, IEA; ISS; IBA; ISS PMID:10908591
- mthl3 (methuselah-like 3): involved in, IEA; ISS; IBA; ISS PMID:10908591
- mthl4 (methuselah-like 4): involved in, IEA; ISS; IBA; ISS PMID:10908591
- mthl5 (methuselah-like 5): involved in, IEA; ISS; IBA; ISS PMID:10908591
- mthl6 (methuselah-like 6): involved in, IEA; ISS; IBA; ISS PMID:10908591
- mthl7 (methuselah-like 7): involved in, ISS; IBA; ISS PMID:10908591
- mthl8 (methuselah-like 8): involved in, ISS; IBA; IEA; ISS PMID:10908591
- mthl9 (methuselah-like 9): involved in, ISS; IBA; ISS PMID:10908591
- NPF (neuropeptide F): involved in, IDA PMID:11897397
- NPFR (Neuropeptide F receptor): involved in, IEA; ISM PMID:11381038
- Octalpha2R (alpha2-adrenergic-like octopamine receptor): involved in, IEA; ISS PMID:16091152
- Octbeta2R (Octopamine beta2 receptor): involved in, IEA; ISS PMID:10908591
- Octbeta3R (Octopamine beta3 receptor): involved in, IDA PMID:15998303; IEA; ISS PMID:10908591
- Pburs (Partner of Bursicon): involved in, IDA PMID:15703293; IBA
- Pdfr (Pigment-dispersing factor receptor): involved in, IEA; ISM PMID:11381038
- PK1-R (Pyrokinin 1 receptor): involved in, IEA; ISM PMID:11381038
- PK2-R1 (Pyrokinin 2 receptor 1): involved in, IEA; ISM PMID:11381038
- PK2-R2 (Pyrokinin 2 receptor 2): involved in, IEA; ISM PMID:11381038
- Proc-R (Proctolin receptor): involved in, IEA; ISS PMID:10908591; ISM PMID:11381038
- Rh2 (Rhodopsin 2): involved in, IEA; IBA; ISS PMID:10908591
- Rh3 (Rhodopsin 3): involved in, IEA; IBA; ISS PMID:10908591
- Rh4 (Rhodopsin 4): involved in, IEA; IBA; ISS PMID:10908591
- Rh6 (Rhodopsin 6): involved in, IEA; IBA; ISS PMID:10908591
- Rh7 (Rhodopsin 7): involved in, IEA; ISS PMID:10908591
- rk (rickets): involved in, IEA; ISM PMID:11381038
- RYa (RYamide): involved in, IDA PMID:21704020
- RYa-R (RYamide receptor): involved in, IDA PMID:21704020; IEA; ISM PMID:11381038
- SIFaR (SIFamide receptor): involved in, IEA; IBA; ISM PMID:11381038
- smog (smog): involved in, IDA PMID:35876688; IEA; ISS PMID:10908591
- sNPF-R (short neuropeptide F receptor): involved in, IEA; ISM PMID:11381038
- SP (Sex Peptide): involved in, IDA PMID:18066048; IDA PMID:20308537
- SPR (Sex peptide receptor): involved in, IDA PMID:18066048; IDA PMID:20308537; IEA; IBA
- TkR86C (Tachykinin-like receptor at 86C): involved in, IEA; ISM PMID:11381038
- TkR99D (Tachykinin-like receptor at 99D): involved in, IEA; ISM PMID:11381038
- Tre1 (Trapped in endoderm 1): involved in, IEA; IBA; ISS PMID:10908591
- Trissin (trissin): involved in, IDA PMID:21939639
- TrissinR (Trissin receptor): involved in, IDA PMID:21939639; IEA; IBA; ISS PMID:10908591; 1 more
- TyrR (Tyramine receptor): involved in, IDA PMID:23356740; IEA; ISS PMID:10908591
- TyrRII (Tyramine receptor II): involved in, IEA; ISS PMID:10908591

Genes annotated directly: involved in, IEA (33):
5-HT1A, 5-HT1B, 5-HT2A, 5-HT7, amrt, amx, bisc, boss, CG15614, CG17760, CG30054, CG31760, CG42450, CG43795, CG7497, CG9304, Cirl, Dhit, Dop1R1, Galphaf, Galphaq, Gr2a, Ktch, mAChR-A, Mayo,
mGluR, mtt, Oamb, Oct-TyrR, Octbeta1R, Remo, sofe, stan

Genes annotated directly: involved in, IEA; IBA (4):
ninaE, CG43324, Rh5, RSG7

Genes annotated directly: involved in, IBA (6):
CG14340, RhoGEF2, ric8a, Plc21C, dcma, Gprk1

Genes annotated directly: involved in, ISS (6):
Gbeta5, CG30281, CG1889, CG8642, CG10359, CG31140

Further genes annotated to more specific terms (63):
Gycalpha99B, Proc, Nplp3, norpA, Ilp8, Nplp4, Pka-R1, AstA, Ac78C, CCHa1, Nplp1, FMRFa, Cds, CCAP, Ac76E, amn, Pka-C2, sNPF, Dsk, stops, Pka-R2, PKD, Ac13E, Cam, Dgk,
Pka-C1, CG12069, 7B2, rdgA, Ms, inaC, CCHa2, Hug, ACXA, CG32305, smo, Ac3, Itpr, rut, CG32638, ACXB, Nplp2, Crz, ITP, rdgB, CG43373, homer, ACXC, Tk, CG44153,
SIFa, CG34384, Pdf, ACXE, Capa, CG32301, trp, Pka-C3, Ilp4, Gbp1, Dgkepsilon, ACXD, Eh
